Organism: Arabidopsis thaliana
Source: Gene Ontology annotations
Aspect: cellular component
Evidence codes: IBA biological aspect of ancestor; IDA direct assay; IEA electronic annotation; IPI physical interaction; ISS sequence or structural similarity; TAS traceable author statement

Genes annotated directly (4):
- AGG2: part of, IDA PMID:17158913; IBA; ISS PMID:11513956
- GP ALPHA 1 (G protein alpha subunit 1): part of, TAS PMID:15705948; IDA PMID:17158913; IEA; IBA
- AGB1 (GTP binding protein beta 1): part of, IPI with GG1 PMID:11121078; IDA PMID:17158913; IBA; ISS PMID:11752377
- GG1 (Ggamma-subunit 1): part of, IDA PMID:17158913; IBA

Genes annotated directly: part of, IBA (4):
- XLG2 (extra-large GTP-binding protein 2)
- XLG1
- AGG3 (guanine nucleotide-binding protein subunit gamma)
- XLG3 (extra-large GTP-binding protein 3)

GO term: heterotrimeric G-protein complex
Any of a family of heterotrimeric GTP-binding and hydrolyzing proteins; they belong to a superfamily of GTPases that includes monomeric proteins such as EF-Tu and RAS. Heterotrimeric G-proteins consist of three subunits; the alpha subunit contains the guanine nucleotide binding site and possesses GTPase activity; the beta and gamma subunits are tightly associated and function as a beta-gamma heterodimer; extrinsic plasma membrane proteins (cytoplasmic face) that function as a complex to transduce signals from G protein-coupled receptors to an effector protein.
Identifier: GO:0005834
Parent terms: is a plasma membrane protein complex; is a GTPase complex; part of extrinsic component of cytoplasmic side of plasma membrane
